Transcription factor: MYF5 (myogenic factor 5)
Species: Homo sapiens
Database: ChEA3 tissue library, muscle
Content: genes co-expressed with the factor in samples of this tissue

Co-expressed genes (300):
BIRC2, ID1, ARHGEF28, ATP2B1, TWIST1, ANKRD28, IL21R, AK5, DUSP10, ATOH8, NT5E, TIPE3, TMSB10, TNFRSF6B, PCDH9, HTRA1, SLC31A2, AL022397.1, STK17B, NPTX2, MLPH, DNAJB4, SSTR5, ABHD5, AC009237.17,
AC009238.7, LRRC17, IFIT5, SAMD9, ZNFX1, CAPG, MIOS, ZPLD1, AC007253.1, RP11-753G20.2, GBP1, HNRNPLP1, RIGI, DKK1, MX1, OAS1, SCARB2, RP11-383F6.1, TMEM171, AC009238.8, AC009237.16, PKM, SAMD9L, IFIT2, HERC5,
IFIT3, RP3-399J4.4, IFIH1, ISG15, ITGA10, IFIT1, WASHC4, TRIM21, C1GALT1, DDX60, DUSP4, IFI44L, HERC6, AC097711.1, OAS2, PLAAT2, DEPDC7, IFI35, GSR, ERRFI1, MPP4, IQGAP1, HSD3B7, TMEM123, MET,
SLC35D1, IFI44, MAP3K5, TDRD7, CD59, MT1E, GBP3, TMTC1, NOG, TMX1, KIF13B, CD109, MYEOV, ADAM17, OAS3, MME, EXOC1, PARP9, KRT8P14, SOAT1, CD68, OLFML3, S100A6, BCAR3, EPSTI1,
DHX58, TGFBI, THEMIS2, CXCL11, PARP14, SLC6A15, PORCN, PLSCR1, ZBTB1, IL7R, TUT7, SYT1, ANXA2, IFI16, CAVIN2, IFI6, TLX2, EVC2, OASL, AIM2, HLA-A, TRIM34, DSEL, CD63, ARL14EPL,
PARP12, MUSK, EPS8, KBTBD11, CCBE1, B2M, TAP1, USP18, ARL6IP1, ATP5PBP1, ADAM9, FAM3C2P, CHRNA9, RTP4, TMEFF2, SARDH, CTD-2372A4.1, RP11-564D11.3, TRBV8-2, IFI27, PGF, TEC, PI4K2B, OXSR1, HIF1A,
CATSPER1, BRCA2, HAS1, SP110, SLC44A1, PTGFR, OR10AC1, BBS12, ANXA5, TRIM5, TENT5A, LSP1, HMMR, MAN2A1, RAB27B, ALDH1A1, DDX60L, FPR1, RP11-717K11.2, CAV1, DTX3L, PDGFC, RPSAP52, HAS2, GAS1,
ZC3HAV1, VAMP8, GOPC, RGS17, TLR3, UHRF2, GCNT1, DNER, TAP2, MX2, COPS8, STAT2, PGM2L1, OR10J3, P4HA2, TGFBR2, UBE2L6, SEPTIN14P12, IFNB1, RTL10, RP11-134F2.8, KIF20B, ARHGAP24, MYBL1, ANXA2P2,
BBS10, RP11-12A2.1, CA9, CH17-140K24.5, HHIPL2, CTSL, UBA6, IL4I1, IRF7, PARP4, CGB3, FERMT3, TRAM1L1, CNOT8, DCBLD2, CGB8, RPN1, RECQL, IFITM10, FMN2, AC008522.1, RP11-529A4.4, LHFPL2, GALNT5, RPS6KC1,
ZNF699, PCDHB8, COL25A1, TBC1D19, ZNF654, RP11-119H12.5, SLC4A10, CPNE7, BCL2L1, GOLM1, MCF2, CAV2, TBK1, ID3, HHAT, CENPW, TWF1, RP11-72M10.4, RP11-481L19.2, SSR3, NUDCD1, KNL1, SMU1, KIF14, PTPN22,
STC2, TCAF2P1, TMEM50A, SRGN, ELOVL3, MIS18BP1, GGH, CCDC89, PON2, ALCAM, CHRNA1, RAP1GDS1, BBS7, PRKD1, SNAPC1, PHF11, CANX, UNC93B1, SYT14, ASAP2, VIM, PLCB3, PTGER2, HPS3, CTB-60B18.15,
IRF9, RGS2, HMGA1P7, UHMK1, SNAI2, SLC15A3, LMO3, TRIM22, FMN1, GBP2, ARHGEF18, GALNT7, IFITM1, ARHGAP12, OR10J7P, CMTR2, LGALS3BP, BIRC3, ARMCX1, CBX1P3, PNPT1, CENPF, PTCHD4, CD5L, ELF1
